Organism: Rattus norvegicus
Source: Gene Ontology annotations
Aspect: molecular function
Evidence codes: EXP inferred from experiment; IBA biological aspect of ancestor; IDA direct assay; IEA electronic annotation; IMP mutant phenotype; ISO sequence orthology; ISS sequence or structural similarity; NAS non-traceable author statement; TAS traceable author statement

Genes annotated directly (13):
- Atg4b (autophagy related 4B, cysteine peptidase): enables, IBA; ISO
- Casp8 (caspase 8): enables, IDA PMID:16493077; IEA; ISS; IBA; 1 more
- Cflar (CASP8 and FADD-like apoptosis regulator): enables, IEA; IBA
- Ctsb (cathepsin B): enables, IDA PMID:12788072; EXP PMID:1639824; IDA PMID:16960372; IEA; 2 more
- Ctsc (cathepsin C): enables, NAS PMID:11788364; IBA
- Ctsl (cathepsin L): enables, IDA PMID:12788072; IDA PMID:16960372; IEA; ISS; 2 more
- Ctsz (cathepsin Z): enables, TAS PMID:12553736; IBA
- Lgmn (legumain): enables, IMP (has input UniProtKB:Q3UHD9; part of response to acidic pH; occurs in kidney; has input UniProtKB:Q3UHD9; part of response to acidic pH) PMID:18374643; IMP (occurs in kidney; occurs in spleen; occurs in liver; occurs in lung; occurs in large intestine) PMID:9065484; IEA; ISS; 2 more
- Usp10 (ubiquitin specific peptidase 10): enables, ISS; ISO
- Usp11 (ubiquitin specific peptidase 11): enables, TAS PMID:12084015; ISS; ISO
- Usp15 (ubiquitin specific peptidase 15): enables, ISS; ISO
- Usp16 (ubiquitin specific peptidase 16): enables, ISS; IEA; ISO
- Usp7 (ubiquitin specific peptidase 7): enables, ISS; ISO

Genes annotated directly: enables, IEA (14):
- Ctsql2 (cathepsin Q-like 2)
- Pigk (phosphatidylinositol glycan anchor biosynthesis, class K)
- Usp1 (ubiquitin specific peptidase 1)
- Tinag (tubulointerstitial nephritis antigen)
- Ctsrl1 (cathepsin R like 1)
- Ctsql1 (cathepsin Q like 1)
- Usp48 (ubiquitin specific peptidase 48)
- Blmh (bleomycin hydrolase)
- Ctsw (cathepsin W)
- Capn15 (calpain 15)
- Ctsf (cathepsin F)
- Espl1 (extra spindle pole bodies like 1, separase)
- Capn12 (calpain 12)
- Malt1 (MALT1 paracaspase)

Genes annotated directly: enables, IEA; ISO (9):
- Casp14 (caspase 14)
- Casp4 (caspase 4)
- Uchl1 (ubiquitin C-terminal hydrolase L1)
- Usp20 (ubiquitin specific peptidase 20)
- Usp29 (ubiquitin specific peptidase 29)
- Usp30 (ubiquitin specific peptidase 30)
- Usp33 (ubiquitin specific peptidase 33)
- Usp34 (ubiquitin specific peptidase 34)
- Usp49 (ubiquitin specific peptidase 49)

Genes annotated directly: enables, ISO (8):
Atg4c, Sfrp1, Usp12, Usp12l1, Usp13, Usp27x, Usp37, Usp9x

Genes annotated directly: enables, IBA; IEA (9):
Cts8, Ctsm, Ctso, Cts7l2, Ctsml1, Cts8l1, Ctsll3, Ctsr, Cts7l1

Genes annotated directly: enables, IBA (5):
- Ctsj (cathepsin J)
- Cts7 (cathepsin 7)
- Ctsq (cathepsin Q)
- Testin (testin gene)
- Atg4d (autophagy related 4D, cysteine peptidase)

Genes annotated directly: enables, IEA; ISS; IBA; ISO (4):
Casp1, Casp3, Casp6, Ctsh

Genes annotated directly: enables, IEA; IBA; ISO (6):
- Casp9 (caspase 9)
- Casp7 (caspase 7)
- Ctsk (cathepsin K)
- Casp2 (caspase 2)
- Ctss (cathepsin S)
- Casp12 (caspase 12)

Further genes annotated to more specific terms (18):
- Senp7 (SUMO specific peptidase 7)
- Capn10 (calpain 10)
- Gpaa1 (glycosylphosphatidylinositol anchor attachment 1)
- Capn11 (calpain 11)
- Capn8 (calpain 8)
- Capn5 (calpain 5)
- Capn1 (calpain 1)
- Senp5 (SUMO specific peptidase 5)
- Senp2 (SUMO specific peptidase 2)
- Senp6 (SUMO specific peptidase 6)
- Capn9 (calpain 9)
- Senp1 (SUMO specific peptidase 1)
- Adgb (androglobin)
- Capn3 (calpain 3)
- Capn13 (calpain 13)
- Capn2 (calpain 2)
- Capns1 (calpain, small subunit 1)
- Capn7 (calpain 7)

GO term: cysteine-type endopeptidase activity
Catalysis of the hydrolysis of internal, alpha-peptide bonds in a polypeptide chain by a mechanism in which the sulfhydryl group of a cysteine residue at the active center acts as a nucleophile.
Identifier: GO:0004197
Synonyms: thiol endopeptidase activity
Parent terms: is a endopeptidase activity; is a cysteine-type peptidase activity
Child terms with annotated genes: GPI-anchor transamidase activity (2); calcium-dependent cysteine-type endopeptidase activity (14); ubiquitin-like protein-specific endopeptidase activity (5)
